Lung-cd4-positive Alpha-Beta T Cell
Homo sapiens, Enrichr library Tabula Sapiens

Set type: marker genes of a cell type
Resource: https://tabula-sapiens-portal.ds.czbiohub.org/

Genes (100):
AREG, B2M, BTG1, CCL4, CD69, CXCR4, EEF1A1, EIF1, FAU, FOS, FTH1, FTL, HLA-A, HSP90AA1, IL7R, JUN, JUND, KLF6, MT-ATP6, MT-CO1, MT-CO2, MT-CO3, MT-CYB, MT-ND1, MT-ND2,
MT-ND3, MT-ND4, NFKBIA, PTMA, RPL10A, RPL11, RPL12, RPL13A, RPL14, RPL15, RPL18, RPL18A, RPL19, RPL21, RPL23A, RPL26, RPL27A, RPL28, RPL29, RPL3, RPL30, RPL32, RPL34, RPL35, RPL35A,
RPL36, RPL37, RPL37A, RPL38, RPL39, RPL41, RPL5, RPL6, RPL7A, RPL8, RPL9, RPLP1, RPLP2, RPS11, RPS13, RPS14, RPS15, RPS15A, RPS16, RPS18, RPS19, RPS2, RPS20, RPS21, RPS23,
RPS24, RPS25, RPS27, RPS27A, RPS28, RPS29, RPS3, RPS3A, RPS4X, RPS5, RPS6, RPS7, RPS8, RPS9, RPSA, S100A4, SRGN, TMSB10, TMSB4X, TNFAIP3, TPT1, TSC22D3, TXNIP, UBA52, ZFP36L2
